Organism: Homo sapiens
Source: Enrichr library BioPlex 2017
Set type: proteins that physically interact with the named protein or belong to its complex
Resource: http://bioplex.hms.harvard.edu/

Genes (11):
PRUNE1, AKT3, PTPRD, GALNT12, PTPRF, TCAF2, GHITM, GALNT2, CARMIL1, GALNT4, ADCY9

Set: C12orf53
